# muscle cell differentiation

Organism: Danio rerio
Source: ZFIN single-gene phenotypes, by affected structure or process
Aspect: biological process

The process in which a relatively unspecialized cell acquires specialized features of a muscle cell.

Genes whose perturbation gives this phenotype (115):
- asb11 (ankyrin repeat and SOCS box containing 11): (increased process quality) asb11<zf210/zf210> ZDB-PUB-120423-3
- gli2a (GLI family zinc finger 2a): (decreased occurrence) gli2a<ty119/ty119> ZDB-PUB-110429-22; (decreased occurrence) gli2a<ty119/ty119> (AB) ZDB-PUB-061020-53
- shha (sonic hedgehog signaling molecule a): (decreased occurrence) shha<tbx392/tbx392> (AB) ZDB-PUB-061020-53
- smo (smoothened, frizzled class receptor): (process quality) smo<hi1640Tg/hi1640Tg> ZDB-PUB-090526-31; (process quality) smo<s294/s294> ZDB-PUB-090526-31; (decreased occurrence) smo<b641/b641> (AB) ZDB-PUB-061020-53
- unm_t30151: (quality) unm_t30151<t30151> (TU) ZDB-PUB-060606-1
- unm_t30152: (quality) unm_t30152<t30152> (TU) ZDB-PUB-060606-1
- unm_t30210: (quality) unm_t30210<t30210> (TU) ZDB-PUB-060606-1
- unm_t30211: (quality) unm_t30211<t30211> (TU) ZDB-PUB-060606-1
- unm_t30212: (quality) unm_t30212<t30212> (TU) ZDB-PUB-060606-1
- unm_t30213: (quality) unm_t30213<t30213> (TU) ZDB-PUB-060606-1
- unm_t30214: (quality) unm_t30214<t30214> (TU) ZDB-PUB-060606-1
- unm_t30276: (quality) unm_t30276<t30276> (TU) ZDB-PUB-060606-1
- unm_t30277: (quality) unm_t30277<t30277> (TU) ZDB-PUB-060606-1
- unm_t30292: (quality) unm_t30292<t30292> (TU) ZDB-PUB-060606-1
- unm_t30293: (quality) unm_t30293<t30293> (TU) ZDB-PUB-060606-1
- unm_t30294: (quality) unm_t30294<t30294> (TU) ZDB-PUB-060606-1
- unm_t30343: (quality) unm_t30343<t30343> (TU) ZDB-PUB-060606-1
- unm_t30488: (quality) unm_t30488<t30488> (TU) ZDB-PUB-060606-1
- unm_t30524: (quality) unm_t30524<t30524> (TU) ZDB-PUB-060606-1
- unm_t30525: (quality) unm_t30525<t30525> (TU) ZDB-PUB-060606-1
- unm_t30526: (quality) unm_t30526<t30526> (TU) ZDB-PUB-060606-1
- unm_t30527: (quality) unm_t30527<t30527> (TU) ZDB-PUB-060606-1
- unm_t30528: (quality) unm_t30528<t30528> (TU) ZDB-PUB-060606-1
- unm_t30529: (quality) unm_t30529<t30529> (TU) ZDB-PUB-060606-1
- unm_t30573: (quality) unm_t30573<t30573> (TU) ZDB-PUB-060606-1
- unm_t30614: (quality) unm_t30614<t30614> (TU) ZDB-PUB-060606-1
- unm_t30615: (quality) unm_t30615<t30615> (TU) ZDB-PUB-060606-1
- unm_t30616: (quality) unm_t30616<t30616> (TU) ZDB-PUB-060606-1
- unm_t30617: (quality) unm_t30617<t30617> (TU) ZDB-PUB-060606-1
- unm_t30661: (quality) unm_t30661<t30661> (TU) ZDB-PUB-060606-1
- unm_t30662: (quality) unm_t30662<t30662> (TU) ZDB-PUB-060606-1
- unm_t30696: (quality) unm_t30696<t30696> (TU) ZDB-PUB-060606-1
- unm_t30697: (quality) unm_t30697<t30697> (TU) ZDB-PUB-060606-1
- unm_t30721: (quality) unm_t30721<t30721> (TU) ZDB-PUB-060606-1
- unm_t31191: (quality) unm_t31191<t31191> (TU) ZDB-PUB-060606-1
- unm_t31192: (quality) unm_t31192<t31192> (TU) ZDB-PUB-060606-1
- unm_t31193: (quality) unm_t31193<t31193> (TU) ZDB-PUB-060606-1
- unm_t31194: (quality) unm_t31194<t31194> (TU) ZDB-PUB-060606-1
- unm_t31195: (quality) unm_t31195<t31195> (TU) ZDB-PUB-060606-1
- unm_t31196: (quality) unm_t31196<t31196> (TU) ZDB-PUB-060606-1
- unm_t31197: (quality) unm_t31197<t31197> (TU) ZDB-PUB-060606-1
- unm_t31198: (quality) unm_t31198<t31198> (TU) ZDB-PUB-060606-1
- unm_t31199: (quality) unm_t31199<t31199> (TU) ZDB-PUB-060606-1
- unm_t31290: (quality) unm_t31290<t31290> (TU) ZDB-PUB-060606-1
- unm_t31291: (quality) unm_t31291<t31291> (TU) ZDB-PUB-060606-1
- unm_t31292: (quality) unm_t31292<t31292> (TU) ZDB-PUB-060606-1
- unm_t31293: (quality) unm_t31293<t31293> (TU) ZDB-PUB-060606-1
- unm_t31294: (quality) unm_t31294<t31294> (TU) ZDB-PUB-060606-1
- unm_t31339: (quality) unm_t31339<t31339> (TU) ZDB-PUB-060606-1
- unm_t31340: (quality) unm_t31340<t31340> (TU) ZDB-PUB-060606-1
- unm_t31341: (quality) unm_t31341<t31341> (TU) ZDB-PUB-060606-1
- unm_t31342: (quality) unm_t31342<t31342> (TU) ZDB-PUB-060606-1
- unm_t31343: (quality) unm_t31343<t31343> (TU) ZDB-PUB-060606-1
- unm_t31344: (quality) unm_t31344<t31344> (TU) ZDB-PUB-060606-1
- unm_t31345: (quality) unm_t31345<t31345> (TU) ZDB-PUB-060606-1
- unm_t31346: (quality) unm_t31346<t31346> (TU) ZDB-PUB-060606-1
- unm_t31347: (quality) unm_t31347<t31347> (TU) ZDB-PUB-060606-1
- unm_t31348: (quality) unm_t31348<t31348> (TU) ZDB-PUB-060606-1
- unm_t31349: (quality) unm_t31349<t31349> (TU) ZDB-PUB-060606-1
- unm_t31350: (quality) unm_t31350<t31350> (TU) ZDB-PUB-060606-1
- unm_t31351: (quality) unm_t31351<t31351> (TU) ZDB-PUB-060606-1
- unm_t31377: (quality) unm_t31377<t31377> (TU) ZDB-PUB-060606-1
- unm_t31378: (quality) unm_t31378<t31378> (TU) ZDB-PUB-060606-1
- unm_t31379: (quality) unm_t31379<t31379> (TU) ZDB-PUB-060606-1
- unm_t31380: (quality) unm_t31380<t31380> (TU) ZDB-PUB-060606-1
- unm_t31381: (quality) unm_t31381<t31381> (TU) ZDB-PUB-060606-1
- unm_t31382: (quality) unm_t31382<t31382> (TU) ZDB-PUB-060606-1
- unm_t31383: (quality) unm_t31383<t31383> (TU) ZDB-PUB-060606-1
- unm_t31395: (quality) unm_t31395<t31395> (TU) ZDB-PUB-060606-1
- unm_t31396: (quality) unm_t31396<t31396> (TU) ZDB-PUB-060606-1
- unm_t31397: (quality) unm_t31397<t31397> (TU) ZDB-PUB-060606-1
- unm_t31398: (quality) unm_t31398<t31398> (TU) ZDB-PUB-060606-1
- unm_t31399: (quality) unm_t31399<t31399> (TU) ZDB-PUB-060606-1
- unm_t31400: (quality) unm_t31400<t31400> (TU) ZDB-PUB-060606-1
- unm_t31432: (quality) unm_t31432<t31432> (TU) ZDB-PUB-060606-1
- unm_t31433: (quality) unm_t31433<t31433> (TU) ZDB-PUB-060606-1
- unm_t31434: (quality) unm_t31434<t31434> (TU) ZDB-PUB-060606-1
- unm_t31454: (quality) unm_t31454<t31454> (TU) ZDB-PUB-060606-1
- unm_t31455: (quality) unm_t31455<t31455> (TU) ZDB-PUB-060606-1
- unm_t31456: (quality) unm_t31456<t31456> (TU) ZDB-PUB-060606-1
- unm_t31457: (quality) unm_t31457<t31457> (TU) ZDB-PUB-060606-1
- unm_t31458: (quality) unm_t31458<t31458> (TU) ZDB-PUB-060606-1
- unm_t31459: (quality) unm_t31459<t31459> (TU) ZDB-PUB-060606-1
- unm_t31460: (quality) unm_t31460<t31460> (TU) ZDB-PUB-060606-1
- unm_t31461: (quality) unm_t31461<t31461> (TU) ZDB-PUB-060606-1
- unm_t31462: (quality) unm_t31462<t31462> (TU) ZDB-PUB-060606-1
- unm_t31463: (quality) unm_t31463<t31463> (TU) ZDB-PUB-060606-1
- unm_t31464: (quality) unm_t31464<t31464> (TU) ZDB-PUB-060606-1
- unm_t31465: (quality) unm_t31465<t31465> (TU) ZDB-PUB-060606-1
- unm_t31466: (quality) unm_t31466<t31466> (TU) ZDB-PUB-060606-1
- unm_t31467: (quality) unm_t31467<t31467> (TU) ZDB-PUB-060606-1
- unm_t31468: (quality) unm_t31468<t31468> (TU) ZDB-PUB-060606-1
- unm_t31469: (quality) unm_t31469<t31469> (TU) ZDB-PUB-060606-1
- unm_t31470: (quality) unm_t31470<t31470> (TU) ZDB-PUB-060606-1
- unm_t31471: (quality) unm_t31471<t31471> (TU) ZDB-PUB-060606-1
- unm_t31472: (quality) unm_t31472<t31472> (TU) ZDB-PUB-060606-1
- unm_t31473: (quality) unm_t31473<t31473> (TU) ZDB-PUB-060606-1
- unm_t31512: (quality) unm_t31512<t31512> (TU) ZDB-PUB-060606-1
- unm_t31513: (quality) unm_t31513<t31513> (TU) ZDB-PUB-060606-1
- unm_t31514: (quality) unm_t31514<t31514> (TU) ZDB-PUB-060606-1
- unm_t31515: (quality) unm_t31515<t31515> (TU) ZDB-PUB-060606-1
- unm_t31516: (quality) unm_t31516<t31516> (TU) ZDB-PUB-060606-1
- unm_t31517: (quality) unm_t31517<t31517> (TU) ZDB-PUB-060606-1
- unm_t31518: (quality) unm_t31518<t31518> (TU) ZDB-PUB-060606-1
- unm_t31519: (quality) unm_t31519<t31519> (TU) ZDB-PUB-060606-1
- unm_t31520: (quality) unm_t31520<t31520> (TU) ZDB-PUB-060606-1
- unm_t31521: (quality) unm_t31521<t31521> (TU) ZDB-PUB-060606-1
- unm_t31522: (quality) unm_t31522<t31522> (TU) ZDB-PUB-060606-1
- unm_t31523: (quality) unm_t31523<t31523> (TU) ZDB-PUB-060606-1
- unm_t31524: (quality) unm_t31524<t31524> (TU) ZDB-PUB-060606-1
- unm_t31525: (quality) unm_t31525<t31525> (TU) ZDB-PUB-060606-1
- unm_t31526: (quality) unm_t31526<t31526> (TU) ZDB-PUB-060606-1
- unm_t31527: (quality) unm_t31527<t31527> (TU) ZDB-PUB-060606-1
- unm_t31528: (quality) unm_t31528<t31528> (TU) ZDB-PUB-060606-1
- unm_t31529: (quality) unm_t31529<t31529> (TU) ZDB-PUB-060606-1

Further genes annotated to more specific terms (115):
ninj1 lnc.lemp unm_tj254 ttn.1 scube2 gjd6 tmod4 flii washc4 isl1a nfixa bmp2b f11r.1 unm_tt254b ctsd boc prkn scn5lab ctr9 tgfbi dock5 orai1b mymk flncb hand2
sky dus gpc4 ndrg4 scn12aa crk dld dmd cmlc1 slp cxcr4a tnni2a.4 tur selenon hsp90aa1.1 rbm24a tnnc1a cbfb mef2ca adss1 cert1a plekho1b hem buf tnnt2c
mef2aa nphs1 slw jam2a fub tcap dpf3 unm_tm271b lamb1a ruz dag1 dysf hspb1 nr2f1a kirrel2 vangl2 nkx2.7 tbxta mylk3 dnm2a lama2 actn2b smyd2a tm4sf5 unm_tu254
lamc1 inpp5ka noto myo18b jam3b mymx smyd1b smyd1a unm_tg248c ambra1b obscnb fapz unc45b tmem88a rac1a six1b unm_te252 hspg2 hel dock1 nup210 sil1 ttn.2 mef2cb popdc2
mah lgals2a sne lmod3 naca crkl pgam2 fxr1 gata6 hspb7 ambra1a mab21l2 myod1 chrnd unm_tb222c

Identifier: GO:0042692
Parent terms: is a cell differentiation; part of muscle structure development
Child terms with annotated genes: smooth muscle cell differentiation (3); striated muscle cell differentiation (107); muscle cell development (92)
